# KDR (kinase insert domain receptor)

Organism: Homo sapiens
Source: KEA3, GTEx.coexp library
Content: genes co-expressed with the kinase across GTEx samples

Co-expressed genes (300):
ABCA9, ACVRL1, ADAMTS15, ADCY4, ADGRF5, ADGRL2, ADGRL4, ADH1B, AFAP1L1, AFF1, ANKRD29, ANO2, APBB2, APLP2, APOL3, APOLD1, AQP7, ARAP3, ARHGAP29, ARHGAP31, ARHGAP6, ARHGEF15, AVPR2, BCAM, BCL6B,
BMP6, BTNL9, C16orf89, C1QTNF5, CALCRL, CASKIN2, CAV1, CAV2, CAVIN2, CCDC50, CD300LG, CD34, CD36, CD81, CD93, CDH5, CHRDL1, CLDN5, CLEC14A, CLEC1A, CLIC2, CLN5, CMAHP, COL23A1, COL4A1,
COX4I2, CPQ, CREB3L2, CRYGN, CYBRD1, CYGB, CYYR1, DIPK2B, DLC1, DLL4, DOCK6, DUSP6, EBF2, EBF3, ECSCR, EDNRB, EFNB1, EFNB2, EGFL7, EHD2, EHD4, ELK3, EMCN, ENG, EPAS1,
EPB41L4A, EPHA3, EPOR, ERG, ESAM, ETS1, F8, FABP4, FAM110D, FAM124B, FAM162B, FAM241A, FGD5, FGF10, FGF10-AS1, FLT1, FLT4, FNBP1L, FOXE1, FZD4, GABPA, GALNT18, GARRE1, GGT5, GIMAP5,
GIMAP6, GIMAP7, GIMAP8, GJA4, GNG11, GOLGA8M, GPC3, GPR4, GPX3, GSN, HDAC7, HEG1, HHEX, HID1-AS1, HIPK3, HSPA12B, ID1, ID3, IGF1, IL15, IL3RA, IL6ST, INPP5J, IYD, KANK3,
KCTD12, KLHL14, LAMB2, LCN12, LDB2, LEPROT, LHFPL6, LIFR, LINC01140, LINC01571, LINC01852, LINC01929, LINC02237, LIPG, LNCNEF, LPCAT2, LRRC32, LRRC8C, MAN2C1, MEOX1, MEOX2, MIR3907, MMRN1, MMRN2, MOCS1,
MRTFB, MSANTD2, MYCT1, MYO1C, NEDD9, NEURL1B, NFIB, NHERF2, NKX2-1, NKX2-1-AS1, NOSTRIN, NOTCH4, NPNT, NR1H3, NRP1, ODF2L, PABPC4L, PALMD, PARM1, PAX8, PCAT19, PCDH12, PDE8B, PDGFB, PDGFRB,
PEAR1, PHACTR2, PIK3C2A, PKHD1L1, PKN3, PLA2G6, PLEKHG1, PLPP1, PLPP3, PLSCR4, PLVAP, PLXND1, PML, PODN, PODXL, POLI, PPARG, PREX2, PRTG, PTCSC2, PTPN12, PTPN9, PTPRB, PTPRG, PTPRM,
RAI2, RAMP2, RAMP2-AS1, RAMP3, RAPGEF3, RASIP1, RBMS2, RBMS3, RBP7, REM1, RFTN1, RGL3, RHOJ, RHOXF1-AS1, RMST, ROBO4, S1PR1, SASH1, SCARF1, SCRN2, SDC2, SELENON, SELP, SEMA3G, SERPING1,
SFTA3, SH3D19, SHE, SHROOM4, SLC12A4, SLC26A4, SLC26A7, SLC5A4, SLC5A8, SLC66A1LP, SLCO2A1, SLFN11, SNAI1, SNRK, SNTB2, SNX1, SOCS2, SOX13, SOX17, SOX18, SPAAR, SPRED2, SPRY1, SPRY4, SREK1,
SRPX, ST3GAL1, ST6GALNAC3, STARD8, STEAP4, STOM, SUCNR1, TACC1, TAMALIN, TCF4, TCF7L1, TEK, TG, TGFBR2, THSD1, TIE1, TIMP3, TIMP4, TINAGL1, TM4SF1, TM4SF18, TMEM204, TMEM255B, TMEM35B, TMEM50B,
TMEM88, TMT1A, TNS2, TPO, TSHR, TSPAN4, TTC28, USHBP1, UTRN, VEGFA, VEGFC, VSTM4, VWF, WNT11, WWC2, ZBED3, ZBED3-AS1, ZBTB8A, ZFP36L2, ZMIZ1, ZNF354B, ZNF366, ZNF676, ZNF792, ZNF804B
